nucleic acid-templated transcription (GO:0097659)
Caenorhabditis elegans, WormEnrichr library Coexpression Predicted GO Biological Process 2018

Set type: genes predicted for the term from their co-expression with genes already linked to it

Genes (99):
top-1, dcap-2, smgl-2, xpo-1, ani-1, met-2, npp-3, nrde-1, fcd-2, zen-4, gon-4, wnk-1, ccar-1, pro-2, figl-1, pig-1, bmk-1, ced-9, ndc-80, mog-7, dpy-28, jmjd-1.2, efl-1, skp-1, scc-1,
npp-6, sas-6, sftb-1, mtk-1, dpy-26, snrp-200, taf-1, apc-17, top-2, sinh-1, mcd-1, atg-16.2, sftb-2, trr-1, rcq-5, let-765, lin-13, evl-14, taf-2, athp-2, mes-4, tim-1, lin-65, acin-1, toe-1,
atm-1, pola-1, teg-4, pbrm-1, smc-4, nyn-2, hcp-6, thoc-2, mel-28, npp-8, arid-1, cfp-1, gcn-2, ubr-5, scc-3, pqn-80, sin-3, phf-10, lin-38, pole-1, ctr-9, lex-1, apc-1, mes-3, dhc-1,
icp-1, rod-1, npp-21, nst-1, xnp-1, npp-10, smk-1, spr-5, aspm-1, prp-3, ints-1, isw-1, ssl-1, fcp-1, cyk-4, bet-1, let-363, emb-5, mtr-4, cbp-1, ztf-8, prp-8, him-1, let-418
